# ZAP70 (zeta chain of T cell receptor associated protein kinase 70)

Organism: Homo sapiens
Source: KEA3, STRING.bind library
Content: physical partners from STRING

Interacting proteins (96):
B2M, PDZD2, FYN, CD3G, GRAPL, GRB2, CBL, HLA-DRB5, HLA-DRB1, CASK, LCK, PTPN6, RAP1A, LYN, VAV3, MUC1, FGR, CD8A, DLG2, DLG4, SGK3, VAV2, BLNK, CRKL, SKAP1,
HLA-A, BIRC6, IRAK4, GAB4, HLA-DQA1, JAK1, RHOH, CRK, HLA-DPA1, BLK, DLG3, HCK, GRAP2, ITGA2B, GRID2IP, HLA-DQB1, TEC, IGHV4-38-2, DOCK2, FN1, TRAT1, SRC, IGHV3-11, LNX1, RAP1B,
OTUD7B, BTK, APBB1IP, GRAP, CBLC, HLA-DPB1, DLG5, CD79B, CD79A, DOCK4, PLCG2, DBNL, PLCG1, EZR, LAT, SOCS1, SHC1, MAGI3, SLA, CD3D, LCP2, SH3BP2, PIK3R2, CD8B, HLA-DQA2,
YES1, PATJ, SHB, SHC2, SYK, HLA-DQB2, ITK, IL2RB, DEF6, CD4, SHC4, SLA2, CD3E, DLG1, CBLB, VAV1, IGDCC3, HLA-DRA, CD247, A1BG-AS1, SHC3
